Organism: Homo sapiens
Source: Human Phenotype Ontology gene annotations

Genes with this phenotype in their diseases (2):
- DNAJB6 (DnaJ heat shock protein family (Hsp40) member B6): DNAJB6-related limb-girdle muscular dystrophy D1 (ORPHA:34516, occasional)
- PTRH2 (peptidyl-tRNA hydrolase 2): neurologic, endocrine, and pancreatic disease, multisystem, infantile-onset 1 (OMIM:616263, 1/2); Infantile multisystem neurologic-endocrine-pancreatic disease (ORPHA:456312, occasional)

Phenotype: Skeletal muscle fibrosis
Excessive formation of fibrous bands of scar tissue in between muscle fibers.
Identifier: HP:0030951
Synonyms: Muscle biopsy: fibrosis
Parent terms: is a Abnormal skeletal muscle morphology
